Relations of Homo sapiens LRRC74A in curated interaction databases, through Pathway Commons

LRRC74A interacts with CD9 (IntAct) [PMID 23289620]; ECT2L (BioGRID) [PMID 33961781]; EPHA4 (BioGRID) [PMID 33961781]; SMG8 (BioGRID) [PMID 33961781]; SUGT1 (IntAct) [PMID 25036637].